# Gaucher's disease type III

Organism: Homo sapiens
Source: Alliance of Genome Resources disease annotations
Evidence codes: IAGP association of genotype and phenotype

A Gaucher's disease characterized by later onset and slower progession of neurological deterioration compared to type II that has material basis in homozygous or compound heterozygous mutation in the GBA1 gene on chromosome 1q22.

Associated genes (1):
- GBA1 (glucosylceramidase beta 1): implicated, IAGP

Identifier: DOID:0110959
Synonyms: Gaucher disease, chronic neuronopathic type; Gaucher disease, juvenile and adult, cerebral; Gaucher disease, subacute neuronopathic form; Gaucher disease, subacute neuronopathic type; Gaucher disease type 3; Gaucher disease type III
Parent terms: is a autosomal recessive disease; is a Gaucher's disease
Child terms with annotated genes: Gaucher's disease type IIIC (1)
